retrograde synaptic vesicle transport
Caenorhabditis elegans, Gene Ontology annotations

The directed movement of synaptic vesicle along axonal microtubules from the presynapse to the cell body.

Identifier: GO:0048491
Synonyms: retrograde axonal transport of synaptic vesicle
Parent terms: is a retrograde axonal transport; is a synaptic vesicle transport along microtubule
Aspect: biological process
Evidence codes: NAS non-traceable author statement

Genes annotated directly (2):
- cdk-5 (Cyclin-dependent-like kinase 5): involved in, NAS PMID:20510931
- cdka-1 (Cyclin-dependent kinase 5 activator 1): involved in, NAS PMID:20510931

Complexes and other annotated entities (1):
- Cyclin-dependent protein kinase 5 holoenzyme complex: involved in, NAS PMID:20510931
